# ZNF793 (zinc finger protein 793)

Organism: Homo sapiens
Source: ChEA3 tissue library, heart
Content: genes co-expressed with the factor in samples of this tissue

Co-expressed genes (300):
ZNF283, ZNF546, FAM221A, CDKL5, INO80D, ZNF431, ZNF549, KAT6B, ZNF829, SSTR2, MPV17L, BCLAF3, ZBTB25, ZNF788P, KIF6, MTO1, FAM227A, SLC25A16, KLRD1, GPATCH2L, ZNF26, TTC21B, ZNF554, OPRD1, ZNF141,
KIAA2012, HERC1, ZNF562, SMG1P1, ZNF44, KCNB1, DLEU1, MCPH1, CATSPER2, PFN1P2, ZNF333, HYCC2, ZNF674, ZNF780B, ZNF529, MYO9A, ZBTB8B, ARL17B, HELB, EPC1, FANCC, ZNF445, ZNF470, PEX1, ZNF483,
NCMAP, FOXP2, CYB5R5, ZNF774, DPY19L2P2, SCAND2P, ZNF273, ZNF519, MCM9, SRGAP3, CA5B, RP11-153M7.3, NCOR1, USP8, HNRNPA1P54, ZNF573, RP11-9J18.1, ZNF37BP, RPSAP36, FAM47E, RP11-226E21.4, CAPS2, STX17, EML1, CTD-2554C21.2,
KLF8, ZNF780A, ZNF595, ATAD2B, ZSCAN30, ZNF493, ZNF527, ANKRD26, AGO3, WDFY3, SLC16A10, ZNF462, GOLGA8R, TMEM212, PUS7L, RP11-47I22.4, OR7D2, TLN2, CREB1, LONP2, POLK, ZBTB35, TPH2, GIGYF2, ZNF559-ZNF177,
IYD, PCDHB11, AKR1B15, KRIT1, SMIM31, SZT2, RDH16, RP11-308D16.2, CECR7, C15orf40, ZNF426, DUOX1, ZNF490, SLC13A4, ABRAXAS1, MACROD2, BMS1P1, ERCC6L2, RP11-1023L17.1, HSD17B2, ASB3, APOL4, SMG1P5, SIGLEC8, CHST12,
NUGGC, WDR17, CA5A, TULP4, TCEANC2, NMNAT1, CHST6, LINC01347, GARNL3, LRRC57, MAPKAPK5, ZNF225, SMIM8, ZNF717, PCDHA4, ZNF91, CCDC30, DENND6A, CARINH, BIRC6, ZNF268, LINC02210, DIS3L, CEP43, MDM4,
ZNF154, UBN2, MAP3K4, ASH1L, EFCAB3, EFHC1, ZNF208, RP11-252A24.2, NKTR, TRIM52, DMAC2L, ZNF548, ZNF321P, TNRC6B, SMG1P3, CRX, MYCBP2, CNKSR3, ZNF587, ZNF568, ZNF101, GSTO2, AL023806.1, UNC13B, RALGPS1,
EDRF1, AP000347.2, NPFFR1, CCR4, SPEF2, RORA, ESR2, TUT4, MAGI2, ANKRD36C, SLC35A3, KIR3DX1, ZNF250, RRN3P1, KRT18P31, ZBTB20, CCDC122, RP11-568K15.1, N4BP2L2, ITGA9, CFAP107, RAB11FIP1P1, STXBP4, SMG1, ZFP14,
SLC12A6, SMAD2, AKAP13, CTD-2245F17.3, SHISA9, EEF2K, ZNF790, CCT6A3P, CCDC171, PHC3, ZNF234, ZNF721, HTRA4, RP11-58E21.1, FAM13A, UBE2Q2P2, CNOT10, NPIPB4, IFT38, ZNF552, PXMP4, SAG, SUZ12P1, COBLL1, MKLN1,
GEMIN6, TMEM144, GPLD1, PDE6A, ERVW-1, SLC60A2, STK33, C6orf163, DNAL1, KMT2E, SPG11, REV3L, DMXL2, BAZ2B, AP000769.1, MTRFR, SENP7, UVSSA, HYDIN, IGFL4, ANGEL2, DTWD1, PRR4, SYNJ2BP, SMARCA2,
ZC3H11D, RP11-536C10.3, DET1, KYNU, RAB11FIP2, CHD6, TMEM213, DISC1, CIMIP5, CTCFL, ZNF708, NPAP1, BDP1, HEMK2, MBD5, ZNF782, TMEM192, RBM26, RP11-153I24.5, ZNF17, ZNF615, KMT2C, ZNF559, PTPRG, GPHN,
CEP152, MRPL42, KRABD5, GANC, RP11-169L17.3, ZNF33A, FLACC1, DIS3L2, ANKRD44, KIF27, RAD52, ARMCX4, STK3, ZNF429, ANKFY1, BRAF, CDC14A, DNAH3, ZNF791, DDHD1, CH17-472G23.4, SLC3A1, NCBP3, GLIPR1L2, SPATA17
